Organism: Homo sapiens
Source: MSigDB 2026.2.Hs, Human Phenotype Ontology

Members (328):
ABCB11, ABCB4, ABCC8, ACP5, ACTB, ADA, ADA2, ADAR, AIRE, AKT2, ALG14, ANKRD55, APPL1, ARHGEF1, ARPC1B, ARPC5, ARVCF, ATP8B1, BACH2, BANK1, BLK, BTK, C1GALT1C1, C1QA, C1QB,
C1QC, C1R, C1S, C2, C3, C4A, C4B, C8A, CALR, CARD10, CASP10, CAV1, CBLB, CBLIF, CCN2, CCN6, CCR6, CD19, CD244, CD247, CD274, CD3G, CD81, CDK4, CDKN1B,
CEL, CFTR, CHAT, CHD7, CHRNA1, CHRNB1, CHRND, CHRNE, CIITA, CLCNKB, CLPB, CMPK2, COL4A5, COL4A6, COLQ, COMT, COPA, COPZ1, CORIN, CR2, CSF2RA, CSF2RB, CTLA4, CTNNB1, CTNNBL1,
CTSA, CYBC1, DCLRE1C, DDX41, DEF6, DGKE, DNAJC3, DNASE1, DNASE1L3, DOCK11, DOCK8, DOK7, DRG1, DUT, EIF2AK4, ELANE, EMD, ETS1, FADD, FAS, FASLG, FBN1, FCGR2A, FCGR2B, FCGR2C,
FCGR3B, FEM1B, FLNA, FLT1, FLT3LG, FOXD3, FOXE1, FOXN1, FOXP3, GALC, GALE, GCK, GFI1, GLIS3, GNAS, GNE, GP1BB, GPR35, GRIN2A, HAVCR2, HIRA, HLA-B, HLA-DPA1, HLA-DPB1, HLA-DQB1,
HLA-DRB1, HNF1A, HNF4A, HR, HYMAI, ICOS, ICOSLG, IFIH1, IFNG, IFNGR1, IGHG1, IGHG2, IGKC, IKBKG, IKZF2, IL10, IL12A, IL12RB1, IL18BP, IL2RA, IL2RB, IL2RG, IL6, IL7R, INS,
IRAK1, IRF5, ITCH, ITGAM, ITK, ITPR3, JAK2, JAZF1, JMJD1C, KCNJ11, KDM6A, KIAA0319L, KLF11, KMT2D, LACC1, LAT, LBR, LCK, LCP2, LEMD3, LMNB2, LRBA, LSM11, LYN, MAGT1,
MASP2, MC2R, MECP2, MIF, MMEL1, MMP2, MPL, MPV17, MRAP, MS4A1, MST1, MTHFD1, MUSK, MYT1L, NARS2, NBN, NEUROD1, NFKB1, NFKB2, NFKBIA, NFKBIL1, NHEJ1, NLRP1, NNT, NOTCH3,
NR1H4, NRAS, NUDCD3, OAS2, OTULIN, PAN2, PAX4, PDCD1, PDX1, PEPD, PGM3, PI4KA, PIK3CD, PIK3CG, PIK3R1, PLAGL1, PLCG1, PLCG2, PLD4, PLEC, PNP, POLG, POMP, POU2AF1, PREPL,
PRF1, PRG4, PRKCD, PRTN3, PSMB10, PSMG2, PTCRA, PTEN, PTPN2, PTPN22, PXK, RAG1, RAG2, RAPSN, RASGRP1, RFC4, RFX5, RFXANK, RFXAP, RHAG, RHCE, RHD, RIPK1, RMRP, RNASEH2A,
RNASEH2B, RNASEH2C, RNU6ATAC, RNU7-1, RREB1, SAMHD1, SASH3, SAT1, SBDS, SCN4A, SEC23B, SEC24C, SEMA4D, SEMA6B, SERPINA1, SERPING1, SHARPIN, SLC12A3, SLC22A4, SLC7A7, SMAD2, SMARCAL1, SMPD1, SOCS1, SOX17,
SPATA22, SPIB, SPP1, SRP19, STAR, STAT1, STAT3, STAT4, STAT5B, STIM1, STING1, STK4, STOX1, STX16, TAP2, TBK1, TBX1, TBX2, TBXAS1, TCF4, TCIRG1, TERC, TERT, TET2, TG,
THRB, TLR7, TLR8, TNFAIP3, TNFRSF13B, TNFRSF13C, TNFSF15, TNFSF4, TNIP1, TNPO3, TOP2B, TPP2, TRAC, TRAF3, TRAPPC2, TREX1, TRHR, TRMT10A, TSHB, TSHR, TTC7A, TXNRD2, UBA1, UBE2L3, UFD1,
WAS, ZAP70, ZFP57

Set: HP_AUTOIMMUNITY
Autoimmunity. The occurrence of an immune reaction against the organism's own cells or tissues. [https://orcid.org/0000-0002-0736-9199]
Exact source: HP:0002960
